# receptor signaling protein tyrosine kinase activator activity

Organism: Sus scrofa
Source: Gene Ontology annotations
Aspect: molecular function
Evidence codes: IBA biological aspect of ancestor; IEA electronic annotation

Binds to and increases the activity of a receptor signaling protein tyrosine kinase.

Genes annotated directly (2):
- ALKAL1 (ALK and LTK ligand 1): enables, IEA; IBA
- ALKAL2 (ALK and LTK ligand 2): enables, IEA; IBA

Identifier: GO:0030298
Synonyms: receptor signalling protein tyrosine kinase activator activity
Parent terms: is a protein tyrosine kinase activator activity
